Organism: Xenopus tropicalis
Source: Alliance of Genome Resources disease annotations
Evidence codes: IEA electronic annotation

Associated genes (9):
- a2mb (alpha-2-macroglobulin B): marker via orthology, IEA based on A2m (Rno)
- ada (adenosine deaminase): marker via orthology, IEA based on Ada (Rno)
- ada.2 (adenosine deaminase, gene 2): marker via orthology, IEA based on Ada (Rno)
- bche (butyrylcholinesterase): marker via orthology, IEA based on Bche (Rno)
- cxcl2 (C-X-C motif chemokine ligand 2): marker via orthology, IEA based on CXCL8 (Hsa)
- cxcl8a (C-X-C motif chemokine ligand 8a gene 1): marker via orthology, IEA based on CXCL8 (Hsa)
- cxcl8a.2 (C-X-C motif chemokine ligand 8a gene 2): marker via orthology, IEA based on CXCL8 (Hsa)
- cxcl8b.2 (C-X-C motif chemokine ligand 8b gene 2): marker via orthology, IEA based on CXCL8 (Hsa)
- LOC100494295 (cholinesterase): marker via orthology, IEA based on Bche (Rno)

Further genes annotated to more specific terms (15):
nos2, ccl4, pmch, ccl5, chrm2, soat1, mhc2-dab, LOC105946710, pigb, fos, ifng, f2, hspa4, hcrt, vim

Disease: trypanosomiasis
A parasitic protozoa infectious disease that involves infection caused by parasitic protozoan of the genus Trypanosoma in animals and humans.
Identifier: DOID:10113
Synonyms: Trypanosomiases
Parent terms: is a parasitic protozoa infectious disease; is a Euglenozoa Infections
Child terms with annotated genes: sleeping sickness (5); Chagas disease (10)
